Organism: Homo sapiens
Source: Comparative Toxicogenomics Database

Marker or mechanism genes (4):
- DNM1L (dynamin 1L): PMID 17460227
- MT-TL1 (mitochondrially encoded tRNA leucine 1 (UUA/G)): PMID 17018649
- PDHA1 (pyruvate dehydrogenase E1 subunit alpha 1): PMID 2537010
- RRM2B (ribonucleotide reductase regulatory TP53 inducible subunit M2B): PMID 19138848

Therapeutic target genes (1):
- PLAT (plasminogen activator, tissue type): PMID 25331496

Disease: Acidosis, Lactic
Identifier: MESH:D000140
